SNORD24 (Homo sapiens): relations recorded in curated interaction databases

SNORD24 interacts with MOV10 (BioGRID) [PMID 22658674]; RIGI (BioGRID) [PMID 32513696]; RNA28S5 (IntAct) [PMID 27184079]; SHMT2 (BioGRID) [PMID 22658674].